Gene set: perinuclear region of cytoplasm (GO:0048471)
Species: Caenorhabditis elegans
Database: WormEnrichr library GO Cellular Component AutoRIF
Set type: genes linked to the term through PubMed papers that mention both

Genes (11):
- drp-1 (Dynamin-1-like protein drp-1)
- sel-12 (Presenilin sel-12)
- rrf-1 (RNA-directed RNA polymerase)
- lin-12 (lin-12/Notch intracellular domain)
- ric-19 (Resistance to inhibitors of cholinesterase protein 19)
- dyn-1 (Dynamin)
- lrp-1 (Low-density lipoprotein receptor-related protein)
- mut-16 (MUTator)
- vps-34 (Phosphatidylinositol 3-kinase catalytic subunit type 3)
- C25G6.3 (AMP-dependent synthetase/ligase domain-containing protein)
- ced-9 (Apoptosis regulator ced-9)
